# Negative Regulation of Endothelial Cell Apoptotic Process (GO:2000352)

Organism: Homo sapiens
Source: Enrichr library GO Biological Process 2026
Set type: genes annotated to a Gene Ontology biological process
Resource: http://www.geneontology.org/

Genes (28):
- TEK (TEK receptor tyrosine kinase)
- NFE2L2 (NFE2 like bZIP transcription factor 2)
- IL13 (interleukin 13)
- TNFAIP3 (TNF alpha induced protein 3)
- ICAM1 (intercellular adhesion molecule 1)
- KRIT1 (KRIT1 ankyrin repeat containing)
- CDH5 (cadherin 5)
- KDR (kinase insert domain receptor)
- SCG2 (secretogranin II)
- PAK4 (p21 (RAC1) activated kinase 4)
- GAS6 (growth arrest specific 6)
- PDPK1 (3-phosphoinositide dependent protein kinase 1)
- ANGPT1 (angiopoietin 1)
- TNIP2 (TNFAIP3 interacting protein 2)
- NDNF (neuron derived neurotrophic factor)
- IL4 (interleukin 4)
- IL11 (interleukin 11)
- GATA2 (GATA binding protein 2)
- SEMA5A (semaphorin 5A)
- FGB (fibrinogen beta chain)
- TMEM215 (transmembrane protein 215)
- FGA (fibrinogen alpha chain)
- SERPINE1 (serpin family E member 1)
- GATA3 (GATA binding protein 3)
- IL10 (interleukin 10)
- FGG (fibrinogen gamma chain)
- MAPK7 (mitogen-activated protein kinase 7)
- RAMP2 (receptor activity modifying protein 2)
